Gene set: response to host defenses
Species: Homo sapiens
Database: Harmonizome dataset GO Biological Process Annotations 2015
Description: Any process that results in a change in state or activity of a cell or an organism (in terms of movement, secretion, enzyme production, gene expression, etc.) as a result of detecting the defenses of the host organism. The host is defined as the larger of the organisms involved in a symbiotic interaction. (Gene Ontology, GO_0052200)
Link: http://amigo.geneontology.org/amigo/term/GO:0052200
Set type: biological process

Genes (8):
EIF2AK2, GUCY1A1, LTF, SLC25A6, SMAD3, TGFB1, TLR2, TUSC2
